Kaufman oculocerebrofacial syndrome
Saccharomyces cerevisiae S288C, Alliance of Genome Resources disease annotations

A syndromic intellectual disability characterized by developmental delay, growth retardation with a small head circumference, facial dysmorphisms, and low cholesterol levels that has material basis in homozygous or compound heterozygous mutation in the UBE3B gene on chromosome 12q24.11.

Identifier: DOID:0111456
Synonyms: blepharophimosis-ptosis-intellectual disability syndrome; blepharophimosis-ptosis-mental retardation syndrome; BPIDS; BPID syndrome; KOS; oculocerebrofacial syndrome, Kaufman type
Parent terms: is a autosomal recessive disease; is a syndromic intellectual disability; is a blepharophimosis; is a microcephaly; is a syndrome; is a Facies; is a Congenital Limb Deformities
Evidence codes: IEA electronic annotation

Associated genes (1):
- HUL5 (ubiquitin-ubiquitin ligase HUL5): implicated via orthology, IEA based on UBE3B (Hsa), Ube3b (Mmu)
